MP_DISORGANIZED_SPERM_MITOCHONDRIAL_SHEATH
Mus musculus, MSigDB 2026.2.Mm, Mammalian Phenotype Ontology

derangement of the normal tightly packed helical pattern of the sperm mitochondrial sheath

Exact source: MP:0014468

Members (10):
- Armc12 (armadillo repeat containing 12)
- Ccdc159 (coiled-coil domain containing 159)
- Dnah10 (dynein, axonemal, heavy chain 10)
- Dnah8 (dynein, axonemal, heavy chain 8)
- Fbxo24 (F-box protein 24)
- Nectin2 (nectin cell adhesion molecule 2)
- Pla2g3 (phospholipase A2, group III)
- Pmfbp1 (polyamine modulated factor 1 binding protein 1)
- Ppp1cc (protein phosphatase 1 catalytic subunit gamma)
- Spem2 (SPEM family member 2)
